Gene list: hypothalamus cell differentiation
Species: Danio rerio
Database: FishEnrichr library Phenotype GeneRIF Predicted zscore
Set type: genes predicted for the term from their co-expression with genes already linked to it

Genes (71):
col9a1b, spns2, six1b, hes3, ldb2a, mespaa, pax3b, wnt3a, mtf1, mkxa, smad7, crb3a, six3b, shhb, msgn1, fezf2, pax3a, tll1, olig4, entpd5a, cdx1a, agr2, mgp, nr5a1a, srgap2,
her8a, prdm1a, mespba, alcamb, ccn2a, egf, abcc6a, klf2a, hoxb1a, ihhb, snai1b, musk, rasl11b, znfl1, wnt16, sparc, hsp70.3, ripply1, mespbb, nphs1, myf5, galr2b, cyp17a1, npas4l, fgfrl1b,
tshz3b, smad9, kcnip3b, scube1, draxina, zdhhc16a, fgfr3, nkx2.7, mul2, cdx1b, abrab, runx2a, sim1a, gna13a, meox1, six7, cdx4, sox17, tbx16l, myod1, opn4xb
